fusion of atlas and odontoid process
Mus musculus (genes given as human orthologs), Harmonizome dataset MPO Gene-Phenotype Associations

the large protuberance that projects upward from the cervical axis (C2), around which the cervical atlas normally rotates, is instead fused to elements of the atlas; the odontoid process may or may not remain attached to the axis (Mammalian Phenotype Ontology, MP_0010701)

Link: http://www.informatics.jax.org/searches/Phat.cgi?id=MP:0010701
Set type: phenotype
Association: gene-phenotype associations from phenotyping studies of knockout mice
Measurement: association by various assays depending on phenotype

Genes (10):
HOXB3, HOXD3, HYAL2, PAX1, PHC2, RAI1, RARA, RARB, RARG, SHH
